# Thrombocytosis MP:0005505

Organism: Mus musculus
Source: Enrichr library MGI Mammalian Phenotype Level 4 2024
Set type: genes associated with a phenotype
Resource: http://www.informatics.jax.org/

Genes (107):
Fech, Pole4, Zranb1, Ttc39b, Sidt2, Kit, Hprt1, Nqo2, Gdap2, Pwwp3a, Cxcr2, Add1, Zfp532, Steap3, Usp33, Rnaseh2a, Ctnnbip1, Rrm2b, Dnttip1, Ercc5, Dbndd2, Zfp689, Klhl42, Col4a5, Zfp36,
Eftud2, Zfp219, Sfxn1, Snrnp40, Evl, Bmal1, C2ORF88, Cd55, URAHP, Bach2, Slc46a3, Ehf, Atp6v1d, Atp4a, Agbl4, Pik3c2a, Fgf2, Dcc, Mybbp1a, Hbs1l, Fbxo42, Ep300, Coro1c, Clec10a, Gls2,
Fbxo7, Jak2, Mmaa, Usp32, Hipk3, Mysm1, Trub1, Tmem212, Runx1, Mpl, Tpmt, Pf4, Syngr2, Mdm4, Thbs2, Bak1, Igf2bp3, Slc19a2, Trpm7, Erap1, Trp73, Postn, Ank1, Abcb4, Npm1,
Clic1, Tent5a, Cyp19a1, Dmd, Hexb, Tial1, Arpc1b, Scarb2, Itgb2, Nlrp3, Suz12, Hba-x, Ppp4r1, Paip1, Zdhhc23, Smc6, Tent5c, Cps1, Rad54l2, Sgsh, Sh2b3, Cbl, Pacsin2, Sf3b1, Copg1,
Rtbdn, Myb, Brcc3, Flt3, Zc3h12a, Kcne2, Hba-a1
